GO term: type 1 angiotensin receptor binding
Species: Sus scrofa
Database: Gene Ontology annotations
Description: Binding to a type 1 angiotensin receptor.
Identifier: GO:0031702
Synonyms: AT1 receptor binding
Parent terms: is a angiotensin receptor binding
Aspect: molecular function
Evidence codes: IEA electronic annotation

Genes annotated directly (2):
- BDKRB2 (bradykinin receptor B2): enables, IEA
- AGT (angiotensinogen): enables, IEA
